# mitochondrial endopeptidase Clp complex

Organism: Mus musculus
Source: Gene Ontology annotations
Aspect: cellular component
Evidence codes: ISO sequence orthology

A Clp endopeptidase complex located in the mitochondrion.

Genes annotated directly (1):
- Clpx (caseinolytic mitochondrial matrix peptidase chaperone subunit): part of, ISO

Identifier: GO:0009841
Parent terms: is a endopeptidase Clp complex; is a mitochondrial protein-containing complex; part of mitochondrial matrix
